Sunitinib
Homo sapiens, DSigDB

Evidence: PubChem bioassay activity

Targets (18):
- AXL (AXL receptor tyrosine kinase): 9.0 uM
- BMP2K (BMP2 inducible kinase): 5.5 uM
- CSF1R (colony stimulating factor 1 receptor): 2.0 uM
- CSNK1G2 (casein kinase 1 gamma 2)
- FLT1 (fms related receptor tyrosine kinase 1): 1.8 uM
- FLT3 (fms related receptor tyrosine kinase 3): 0.47 uM; None 0.99 uM; None 2.3 uM; None 2.4 uM
- KDR (kinase insert domain receptor): 1.5 uM
- KIT (KIT proto-oncogene, receptor tyrosine kinase): 0.21 uM; None 0.28 uM; None 0.37 uM; None 0.41 uM
- MAP3K5 (mitogen-activated protein kinase kinase kinase 5)
- PAK5 (p21 (RAC1) activated kinase 5)
- PDGFRA (platelet derived growth factor receptor alpha): 0.79 uM
- PDGFRB (platelet derived growth factor receptor beta): 0.075 uM
- PHKG1 (phosphorylase kinase catalytic subunit gamma 1): 5.5 uM
- PHKG2 (phosphorylase kinase catalytic subunit gamma 2): 5.9 uM
- SLK (STE20 like kinase)
- STK16 (serine/threonine kinase 16)
- STK17A (serine/threonine kinase 17a): 1.0 uM
- YES1 (YES proto-oncogene 1, Src family tyrosine kinase): Potency 0.0487 uM
